Fanconi anemia complementation group F
Homo sapiens, GenCC gene-disease validity submissions

Identifier: MONDO:0011325

Genes (1):
- FANCF (FA complementation group F): definitive (autosomal recessive, ClinGen) PMID:10615118 PMID:11063725; strong (autosomal recessive, Labcorp Genetics (formerly Invitae)) PMID:10615118 PMID:16084127; definitive (autosomal recessive, G2P) PMID:9382107 PMID:10615118; strong (autosomal recessive, PanelApp Australia) PMID:10615118 PMID:31288759; 1 more
